Organism: Homo sapiens
Source: Alliance of Genome Resources disease annotations
Evidence codes: IAGP association of genotype and phenotype; IEA electronic annotation

Associated genes (4):
- DYNC2H1 (dynein cytoplasmic 2 heavy chain 1): implicated, IAGP PMID:22499340
- IFT80 (intraflagellar transport 80): implicated via orthology, IEA based on ift80 (Dre)
- NEK1 (NIMA related kinase 1): implicated, IAGP PMID:21211617; IAGP PMID:22499340
- SMARCAD1 (SNF2 related chromatin remodeling ATPase with DExD box 1): implicated via orthology, IEA based on Smarcad1 (Mmu)

Associated genes: implicated, IAGP (6):
- INTU (inturned planar cell polarity protein)
- IFT52 (intraflagellar transport 52)
- FGF4 (fibroblast growth factor 4)
- KIAA0753 (KIAA0753)
- DYNLT2B (dynein light chain Tctex-type 2B)
- DYNC2LI1 (dynein cytoplasmic 2 light intermediate chain 1)

Further genes annotated to more specific terms (11):
CEP120, DYNC2I1, DYNC2I2, IFT140, IFT172, IFT43, IFT81, KIAA0586, TTC21B, WDR19, WDR35

Disease: asphyxiating thoracic dystrophy
A bone development disease characterized by skeletal abnormalities and resulting in difficulty in breathing caused by mutations that result in ciliopathy.
Identifier: DOID:0050592
Synonyms: asphyxiating thoracic dystrophy (ATD); Jeune's syndrome; Jeune syndrome; Jeune thoracic dysplasia; Jeune thoracic dystrophy; short rib-polydactyly syndrome
Parent terms: is a polydactyly; is a syndrome; is a osteochondrodysplasia; is a Multiple Abnormalities
Child terms with annotated genes: short-rib thoracic dysplasia 18 with polydactyly (1); short-rib thoracic dysplasia 19 with or without polydactyly (1); asphyxiating thoracic dystrophy 1 (1); asphyxiating thoracic dystrophy 2 (1); asphyxiating thoracic dystrophy 3 (2); asphyxiating thoracic dystrophy 4 (1); asphyxiating thoracic dystrophy 5 (1); short-rib thoracic dysplasia 7 with or without polydactyly (1); short-rib thoracic dysplasia 10 with or without polydactyly (1); short-rib thoracic dysplasia 6 with or without polydactyly (1); short-rib thoracic dysplasia 13 with or without polydactyly (1); short-rib thoracic dysplasia 8 with or without polydactyly (1); short-rib thoracic dysplasia 11 with or without polydactyly (1); short-rib thoracic dysplasia 14 with polydactyly (1); short-rib thoracic dysplasia 9 with or without polydactyly (1)
